Organism: Sus scrofa
Source: miEAA, miRBase Seed family mature

microRNAs (2):
ssc-miR-129a-5p, ssc-miR-129b

microRNA set: UUUUUGC
